Organism: Homo sapiens
Source: Harmonizome dataset GeneRIF Biological Term Annotations
Set type: biological term
Association: gene-biological term associations from literature-supported statements describing functions of genes
Measurement: association by literature curation

Genes (58):
DNAJC3, CHKA, ALDH1A1, PLK1, SIRT1, TRIB3, HSPA5, ERBB2, CASP4, TNFSF10, MAPK14, SREBF1, ATF3, EIF2S1, XBP1, CALR, CEBPE, MYC, ERN1, TNFRSF10B, BIRC5, CXCL8, ELK1, EP300, CEBPB,
RPS6KA1, LEPR, IL6, FCGR3A, BIRC2, CEBPA, EIF1AX, ODC1, UBQLN1, ATF4, ATF6, CYP27A1, TRAF7, JUN, FUS, EIF2A, GHR, MIR21, TNFRSF10A, CFLAR, DDIT3, NFE2L2, MIR320D1, JDP2, ATF2,
PPARG, CASP3, ASNS, BCL2, MIR146B, PPIB, YBX1, BBC3

Set: chop
